Tissue expression cluster 69: Parathyroid gland - Mixed function
Homo sapiens, Human Protein Atlas

Genes (186):
TMEM69 PBX3 SNX13 ZBTB38 WBP1L ARSK OR7C1 ANXA7 ARL1 GCNT1 ACSL3 PPME1 SGK1 DDB1 ATP6AP2 ZNF747 SCPEP1 HNRNPH2 DCAF10 INPP5J ZNG1B KRIT1 HCAR1 MAFB FAXDC2
CCDC86 NCKIPSD ALCAM VDR PRMT3 RAPGEF5 RAB6D TSTD3P CA8 KLHDC7B GRIP1 TMED4 PTCH2 WNT9B SGPP2 SLC7A8 DNAH11 RASAL1 TMEM167B EFCAB14 ARFGEF2 TAX1BP1 ARG2 CALCA ZNF439
INSC GLA CASR PCDHA13 SLC11A2 USP8 TMEM185B EIF2B2 PARM1 PRDM4 CD226 ZNF605 NLRP5 RNF180 SNX12 TM9SF4 ABTB3 TRAPPC13 ERMP1 PCDHGB5 KIF16B EMILIN2 KIF13B KCNJ2 KIDINS220
RNF217 COL6A6 SYCP2L PXMP4 WASHC5 ZNF629 GPR32 CHMP3 BSPRY SLC38A6 LYRM2 TINF2 CCZ1B TIGD6 SGMS1 TMC3 CHGA PDRG1 EPHA7 ACP6 FZD6 HTR7 PICK1 GCM2 ZNF827
TBXT SLC71A1 TMEM50A TMEM245 GBA1 MFAP1 ZNF132 ATP8A1 PTH EPHA1 METTL18 PCDHAC2 CISD1 RNF213 TMEM168 SLC31A2 ZNF180 EYA1 TMEM184C FUCA2 SYT12 IARS2 PAX1 RRM2B REEP5
HMGXB3 STXBP5 SLC71A2 CD46 KLHDC10 MOSMO KANSL1L TSPAN31 PURA ELP1 STT3A COG2 PCDHAC1 ZNF287 TIRAP FHDC1 ADAM23 CREB3L2 TDRD9 MR1 PVALB LMBR1 GTF2I TRPM7 PLA2G4A
MLH3 RET ZSCAN20 PDGFC NCKAP1 ROR1 RALB SSC4D SAMD12 ACTR3C SKIC3 ICE2 PLAT SLC17A5 RNF121 TIPARP RAB3GAP2 LGI2 SUMF1 S100A13 PRPF4 ERCC6 CNNM2 EXOC7 MED20
RABL3 IPO8 ZMPSTE24 DMRT3 MCIDAS CD109 GPR107 ITPR1 AAK1 RGP1 TDRKH
